RV6153
Homo sapiens, Probes & Drugs

Targets (4):
- PIK3CA (phosphatidylinositol-4,5-bisphosphate 3-kinase catalytic subunit alpha): inhibitor; biochemical pActivity 4.86
- PIK3CG (phosphatidylinositol-4,5-bisphosphate 3-kinase catalytic subunit gamma): inhibitor; biochemical pActivity 7.55; cellular pActivity 7.55
- PIK3CB (phosphatidylinositol-4,5-bisphosphate 3-kinase catalytic subunit beta): inhibitor; biochemical pActivity 5.31
- PIK3CD (phosphatidylinositol-4,5-bisphosphate 3-kinase catalytic subunit delta): inhibitor; biochemical pActivity 8.6; cellular pActivity 8.6
